Organism: Homo sapiens
Source: miEAA, NPInter mature

microRNAs (150):
hsa-miR-100-3p, hsa-miR-103a-2-5p, hsa-miR-103b, hsa-miR-10b-3p, hsa-miR-1183, hsa-miR-1245a, hsa-miR-1246, hsa-miR-1256, hsa-miR-125b-2-3p, hsa-miR-1264, hsa-miR-1276, hsa-miR-1278, hsa-miR-1283, hsa-miR-129-2-3p, hsa-miR-1290, hsa-miR-1299, hsa-miR-1306-3p, hsa-miR-132-3p, hsa-miR-1323, hsa-miR-136-3p, hsa-miR-138-2-3p, hsa-miR-141-3p, hsa-miR-142-3p, hsa-miR-145-3p, hsa-miR-146a-3p,
hsa-miR-146b-3p, hsa-miR-149-3p, hsa-miR-15b-3p, hsa-miR-1827, hsa-miR-186-3p, hsa-miR-1914-3p, hsa-miR-192-3p, hsa-miR-193a-3p, hsa-miR-19b-2-5p, hsa-miR-205-3p, hsa-miR-20a-3p, hsa-miR-2113, hsa-miR-2115-3p, hsa-miR-2116-3p, hsa-miR-212-3p, hsa-miR-217-5p, hsa-miR-218-2-3p, hsa-miR-221-3p, hsa-miR-224-3p, hsa-miR-2355-5p, hsa-miR-25-3p, hsa-miR-28-3p, hsa-miR-29b-1-5p, hsa-miR-29b-2-5p, hsa-miR-302a-3p,
hsa-miR-302d-3p, hsa-miR-302f, hsa-miR-30a-3p, hsa-miR-30b-3p, hsa-miR-30c-1-3p, hsa-miR-30d-3p, hsa-miR-30e-3p, hsa-miR-3126-3p, hsa-miR-3128, hsa-miR-3134, hsa-miR-3137, hsa-miR-3139, hsa-miR-3145-3p, hsa-miR-3154, hsa-miR-3160-3p, hsa-miR-3173-3p, hsa-miR-3185, hsa-miR-32-3p, hsa-miR-320a-3p, hsa-miR-320b, hsa-miR-320c, hsa-miR-320d, hsa-miR-320e, hsa-miR-323b-3p, hsa-miR-324-3p,
hsa-miR-325, hsa-miR-330-3p, hsa-miR-33a-3p, hsa-miR-33b-3p, hsa-miR-340-3p, hsa-miR-34a-3p, hsa-miR-34b-3p, hsa-miR-361-3p, hsa-miR-363-3p, hsa-miR-365a-3p, hsa-miR-365b-3p, hsa-miR-367-3p, hsa-miR-373-3p, hsa-miR-374b-3p, hsa-miR-382-3p, hsa-miR-421, hsa-miR-4265, hsa-miR-4293, hsa-miR-4296, hsa-miR-4300, hsa-miR-4307, hsa-miR-4311, hsa-miR-4317, hsa-miR-4320, hsa-miR-4322,
hsa-miR-4328, hsa-miR-433-3p, hsa-miR-4330, hsa-miR-450b-3p, hsa-miR-455-3p, hsa-miR-488-3p, hsa-miR-490-3p, hsa-miR-493-3p, hsa-miR-494-3p, hsa-miR-495-3p, hsa-miR-520d-3p, hsa-miR-522-3p, hsa-miR-524-3p, hsa-miR-548a-3p, hsa-miR-548b-3p, hsa-miR-548c-3p, hsa-miR-548e-3p, hsa-miR-548g-3p, hsa-miR-548o-3p, hsa-miR-548x-3p, hsa-miR-576-3p, hsa-miR-583, hsa-miR-586, hsa-miR-587, hsa-miR-589-3p,
hsa-miR-593-3p, hsa-miR-596, hsa-miR-598-3p, hsa-miR-603, hsa-miR-605-5p, hsa-miR-626, hsa-miR-635, hsa-miR-644a, hsa-miR-650, hsa-miR-652-3p, hsa-miR-654-3p, hsa-miR-660-5p, hsa-miR-664a-3p, hsa-miR-6807-3p, hsa-miR-708-3p, hsa-miR-764, hsa-miR-802, hsa-miR-885-3p, hsa-miR-889-3p, hsa-miR-9-3p, hsa-miR-920, hsa-miR-921, hsa-miR-92a-1-5p, hsa-miR-92b-3p, hsa-miR-935

microRNA set: YWHAH
